# Mitochondrial small ribosomal subunit (MRPS)

Organism: Drosophila melanogaster
Source: FlyBase gene groups

Members (31):
- mRpS18C (mitochondrial ribosomal protein S18C)
- mRpS2 (mitochondrial ribosomal protein S2)
- mRpS26 (mitochondrial ribosomal protein S26)
- mRpS23 (mitochondrial ribosomal protein S23)
- mRpS18A (mitochondrial ribosomal protein S18A)
- tko (technical knockout)
- mt:srRNA (mitochondrial small ribosomal RNA)
- mRpS11 (mitochondrial ribosomal protein S11)
- mRpS10 (mitochondrial ribosomal protein S10)
- mRpS33 (mitochondrial ribosomal protein S33)
- mRpS29 (mitochondrial ribosomal protein S29)
- mRpS31 (mitochondrial ribosomal protein S31)
- mRpS7 (mitochondrial ribosomal protein S7)
- CG12848 (uncharacterized protein)
- mRpS25 (mitochondrial ribosomal protein S25)
- mRpS21 (mitochondrial ribosomal protein S21)
- mRpS9 (mitochondrial ribosomal protein S9)
- mRpS14 (mitochondrial ribosomal protein S14)
- mRpS22 (mitochondrial ribosomal protein S22)
- mRpS24 (mitochondrial ribosomal protein S24)
- mRpS5 (mitochondrial ribosomal protein S5)
- mRpS28 (mitochondrial ribosomal protein S28)
- bonsai (bonsai)
- mRpS34 (mitochondrial ribosomal protein S34)
- CG4882 (uncharacterized protein)
- mRpS35 (mitochondrial ribosomal protein S35)
- mRpS18B (mitochondrial ribosomal protein S18B)
- mRpS17 (mitochondrial ribosomal protein S17)
- mRpS6 (mitochondrial ribosomal protein S6)
- CG4679 (uncharacterized protein)
- mRpS16 (mitochondrial ribosomal protein S16)

Identifier: FBgg0000154
Parent terms: subgroup of Mitochondrial ribosomal subunits (MRP)
